Organism: Homo sapiens
Source: Harmonizome dataset Pathway Commons Protein-Protein Interactions
Set type: interacting protein
Association: protein-protein associations from low-throughput or high-throughput protein-protein interaction data
Measurement: association by data aggregation

Genes (7):
- VIM (vimentin)
- IVL (involucrin)
- KRT1 (keratin 1)
- CSTA (cystatin A)
- PI3 (peptidase inhibitor 3)
- SPRR3 (small proline rich protein 3)
- EVPL (envoplakin)

Gene set: LOR
loricrin. This gene encodes loricrin, a major protein component of the cornified cell envelope found in terminally differentiated epidermal cells. Mutations in this gene are associated with Vohwinkel's syndrome and progressive symmetric erythrokeratoderma, both inherited skin diseases. [provided by RefSeq, Jul 2008] (NCBI Entrez Gene Database, 4014)
Link: http://www.ncbi.nlm.nih.gov/gene/4014
